Organism: Homo sapiens
Source: Enrichr library Tissue Protein Expression from Human Proteome Map
Set type: proteins with high abundance in a cell line or tissue by mass spectrometry
Resource: http://www.humanproteomemap.org/index.php

Genes (301):
ABCG5, ACKR5, ADAMTS5, ADARB2, ADM, AGMO, AJUBA, ALAS2, AMMECR1, AMMECR1L, ANGPTL7, ANKRD55, ANO4, APLN, AR, ARHGAP19, ARHGAP36, ARHGEF4, ASB10, ASB13, ATP7B, AURKB, BCL2L12, BCORL1, BTG2,
C1orf105, C1orf210, C1orf94, C5orf63, C9orf40, CACNG7, CALHM1, CALN1, CCDC110, CCNI2, CCR3, CDC6, CDCA3, CDCA5, CDH12, CDO1, CEP20, CFAP210, CHAC2, CHST13, CKAP2L, CKS1B, COL13A1, COP1, CSMD3,
CYLC2, CYP24A1, DCDC2C, DDIT4L, DEAF1, DGKH, DMP1, DNMT3L, DPH3, DSEL, DTL, DUSP28, DUX3, ECE2, EGR4, EIF2AK1, ELK4, ELL3, ELOA2, ENOX2, ERMAP, ERRFI1, ESR2, FAM186A, FAM227A,
FAM228B, FBRSL1, FBXL19, FBXL4, FBXO24, FBXO46, FCRL5, FKTN, FLVCR1, FOXA1, G2E3, GADD45A, GALNT15, GATA1, GCNT2, GFI1, GINS2, GINS4, GLI1, GLI3, GLTPD2, GPRC6A, GRXCR2, GUCA1B, H4C7,
HCFC1R1, HEMGN, HFM1, HJV, HS3ST5, HTR3A, HUNK, HYAL1, ICAM4, IFNA21, IFNK, IL12B, IL12RB2, IL22RA2, KAT2B, KCNH7, KCNK2, KCNN1, KCTD6, KDM4E, KEL, KIF25, KIR3DL3, KLF1, KLHL23,
KLHL34, KLK14, KMT5A, KNSTRN, LMLN, LOC100129098, LOC100129520, LOC100287294, LOC100287852, LOC100506422, LOC100507494, LOC402269, LRIG2, LRIG3, LRP11, LRP3, LRRC3B, LRRIQ3, LTBR, MAMLD1, MARCHF2, MARCHF3, MATN1, MCRIP2, MFSD8,
MID1IP1, MLH3, MT4, MTF1, MTRF1, MUC3A, MUC3B, MUTYH, NCAPG2, NCAPH2, NCOA4, NDST3, NICOL1, NKAIN3, NLRP5, NPAS4, NRG2, NRL, NUDT7, NXPH1, OAZ2, ODAD1, OIT3, OR10K2, OR1A1,
OR1J1, OR5C1, OR6P1, OR8D1, ORC1, OTOGL, OTUD5, OVGP1, PAQR9, PARP11, PARP6, PCDHB14, PCLAF, PCNX4, PEDS1, PEX11A, PEX2, PGLYRP4, PHOSPHO1, PHOSPHO2-KLHL23, PIAS3, PIGQ, PLA2G4E, PLEKHG6, PMEPA1,
PNLDC1, POLE2, POLH, POLN, PPP2R3B, PRRG3, PRRG4, PTCD1, PTCRA, PTH2, PXDC1, RAD51, RAD51AP2, RAD54L, RAET1E, RBBP8, RBBP8NL, RBM24, RFESD, RIMS4, RNF8, RPS6KL1, SAMD10, SAMD5, SASS6,
SATL1, SCNN1G, SEC14L5, SEM1, SERPINA11, SERPINA12, SIK2, SKIDA1, SKOR2, SLC16A6, SLC1A7, SLC25A37, SLC26A6, SLC29A2, SLC30A10, SLC35D2, SLC38A5, SLC39A5, SLC60A2, SLC7A3, SMLR1, SOAT2, SPATA16, SPZ1, STPG2,
STRA13, STXBP4, SULT1C4, SVBP, SYT14, TAL1, TEKTL1, THAP10, THRA, TIGD2, TK1, TMEM18, TMEM60, TMPRSS7, TMPRSS9, TNFRSF8, TNKS2, TOPORS, TRAK2, TRIM10, TRIM35, TRIM8, TRPA1, TTLL11, UBE2T,
UCMA, UNC93A, UPP2, VENTX, VSIG10L, WDCP, WDPCP, WDR83OS, WHRN, WSCD2, ZCCHC4, ZDHHC18, ZFP64, ZFPM1, ZFPM2, ZMYM6, ZMYND12, ZNF133, ZNF296, ZNF317, ZNF395, ZNF436, ZNF518A, ZNF608, ZNF683,
ZNF704

Gene list: fetal liver
